Transcription factor: EN2 (engrailed homeobox 2)
Species: Homo sapiens
Database: ChEA3 tissue library, hematopoietic
Content: genes co-expressed with the factor in samples of this tissue

Co-expressed genes (300):
PMEL RP11-955H22.4 RP11-617O8.1 CTC-398G3.6 DLEC1P1 PCDHGB7 BLZF2P DPPA3P1 CTD-2342N23.2 RPL21P133 CTD-2272D18.2 ZNF600 HEATR6 CCDC169-SOHLH2 POGK RPL7P39 LLPHP2 PSRC1 KIF27 EEF1GP3 AC114755.7 RP11-777B9.1 UBE2CP1 RP11-451H23.1 ARL17A
CTD-2666L21.2 JAM2 HMBOX1 RP11-652G5.2 TPI1P4 RP11-481A20.8 OTX2 AQP7P4 RP11-126O22.11 RP11-126O22.8 RP11-126O22.9 RP11-126O22.10 OR5AS1 RP11-126O22.6 SOX14 RP11-126O22.5 NIPSNAP3B RP11-713H12.2 SOX2 RP11-213G2.1 LRRN4 POFUT3 PRPF40B C2CD4C KIF1A
RPL23AP31 RP4-635A23.4 HOXC13 RP11-732A19.1 RP11-126O22.2 DUSP9 SOHLH2 FGD1 EEF1A2 POU5F1 EMILIN3 KLF7P1 GMPR2 RP11-126O22.7 GPC3 GBX1 DNAJA1P2 RP11-126O22.4 OR7E154P AC108868.3 PLAC1 NKX2-2 RP11-126O22.1 NKX6-1 AC090453.1
COL2A1 RP11-3K24.3 SH3BGR YBX1P3 RP11-20I20.1 SOX21 PALM3 DLD ANAPC1 BBS2 KRR1P1 ZNF280B SMIM10L2A OR4A5 RP11-734E19.1 WASHC1 TEX21P PEG10 ABCF2P2 RP11-126O22.3 KCNS3 ZNF725P HSP90AA5P RABEPK SUMO2P12
GABRA5 ZNF763 SYPL2 ART5 ZNF680 RP11-80I15.1 GPC4 RP11-309P22.1 CDK4P1 CAMSAP3 RNPS1P1 TP53I3 BEND7 TMEM59L GPRC5B USP30 PHLDB2 NACC2 LINGO1 CLUHP10 HMGN2P27 GSTM3P1 ABCC12 CNN2P12 RP3-514P16.1
HOXD13 PARP1P1 IL17B C1QL4 WDR37 RP11-413E6.11 RP11-713H12.1 TRIM60P17 RP11-480N24.4 VPS37D SCFD2 TM4SF19-DYNLT2B CYB561D1 SH2D5 RP11-56B16.1 SHISA3 SLC49A4 PTPRU PATL2 TMEM35B RP11-746P2.3 NALF2 FAM131C GOLGA2P7 SALL3
DAZL HAX1 RPL4 RP11-178C3.8 KCNJ4 RPL36AP51 FA2H ELOVL2 PRSS51 NDUFAF4P1 HNRNPCP6 VAX2 KIF7 RP11-320L11.2 APOL2 PCDHGA10 RP11-395L14.17 TAS2R16 MTMR9LP SLC39A9 RP4-593M8.1 SMTNL2 LHX2 PRIMA1 ST6GALNAC1
MAP3K12 TMLHE ASXL1 IQUB NPY5R MRPL42P2 AC009517.2 SOCS5 CCNO SKIC3 BRMS1L SLC7A3 DPYSL5 RP11-472G23.3 RPSAP19 ZNF549 RP11-713C19.1 DCTD MRPL17 VWA1 ZNF394 CRYBB3 SPEF2 UBQLN3 FAM238B
MCOLN1 ADAMTS3 GSTA3 U47924.6 GNG13 MMP28 C1QL1 HDAC2 RFFL GAPDHP71 MTND2P7 WNK2 RP11-62H7.3 RP11-98J23.1 ZFRP1 LGR4 SYT9 RPRM CCT6A2P LAMTOR5P1 CH17-128G5.1 FGF17 FOXD4L6 CTB-79E8.3 DHX33
CEP120 CTD-2006C1.13 DCPS PHF2P2 HIF1AN TMTC1 RP3-340B19.2 GOLGA8F COL26A1 ICAM2 LYRM7 CBS IFT122 HCG27 EPS8L2 MRPL3 EFNA2 ENTR1 SLC26A10P TMEM54 USP17L7 RP11-432F4.2 NDUFA3P3 LYSMD2 SPAAR
FTO AXDND1 HS6ST2 CYP4A22 RPL23AP49 RANBP3 CYB5B ASPNAT TUBB2B EGLN2 PLCD1 FAM25EP PACSIN3 RP11-637O19.3 RCN1 FEZF1 KISS1R RP11-345K9.3 TEK HSPA8P5 NR2E1 AC002056.3 RP11-200A13.1 RPS26P11 MTNAP1
JAG2 BOLA2P2 MAOA AC105339.1 CTNNBIP1 ABCB8 RP11-5P18.10 GALNT16 LSM5 MYL12AP1 NPTXR CTD-2194F4.2 PLAAT1 SINHCAF RP11-757C15.4 RCN1P2 RP11-630I5.1 RP11-170M17.2 ETAA1 MYC AC138517.6 AADACP1 RP11-793H13.10 LUC7L SYCP1
